Organism: Caenorhabditis elegans
Source: Gene Ontology annotations
Aspect: molecular function
Evidence codes: IBA biological aspect of ancestor

Genes annotated directly (3):
- prx-12 (Peroxisome assembly protein 12): enables, IBA
- fzr-1 (Fizzy-related protein homolog): enables, IBA
- fzy-1 (WD repeat-containing protein fzy-1): enables, IBA

GO term: ubiquitin ligase activator activity
Binds to and increases the activity of a ubiquitin ligase.
Identifier: GO:1990757
Parent terms: is a ubiquitin-protein transferase activator activity
